Phenotype: larval lateral VUM motor neuron of abdominal 4 neuromere
Species: Drosophila melanogaster
Database: FlyBase phenotype annotations (phenotypic class, or the anatomical structure affected)
Description: Larval lateral VUM motor neuron with its soma in the abdominal 4 neuromere. It forms type II synapses to a muscle cell of abdominal 4 lateral transverse muscle 1 and a muscle cell of abdominal 4 lateral transverse muscle 4 and a muscle cell of abdominal 4 lateral oblique muscle 1 and a muscle cell of abdominal 4 lateral transverse muscle 2 and a muscle cell of abdominal 4 lateral transverse muscle 3 and a abdominal 4 segment border muscle cell.
Identifier: FBbt:00002259
Synonyms: A4 lateral VUM MN; A4 MNSNa-II; abdominal 4 lateral VUM MN; abdominal 4 lateral VUM motor neuron; abdominal 4 MNSNa-II; abdominal 4 VUM3 neuron
Parent terms: is a larval abdominal 4 neuron; is a larval A1-7-innervating lateral VUM motor neuron

Genes whose perturbation gives this phenotype (3):
- sim (single-minded): sim<2> PMID:1997208
- oc (ocelliless): oc<9> PMID:1997208
- sli (slit): sli<2> PMID:1997208
